# ZNF584 (zinc finger protein 584)

Organism: Homo sapiens
Source: ChEA3 tissue library, skin
Content: genes co-expressed with the factor in samples of this tissue

Co-expressed genes (300):
IQCC, LRTOMT, HAMP, MYT1L, AMD1P4, TSLIG3C, PSPN, CEACAM22P, FCRL2, CDH18, RP11-286N22.8, SCIMP, TMEM266, ZNF713, ZNF835, ABCB9, SLC36A2, AC111200.2, A1BG, CTD-2521M24.4, BEND2, FFAR4, SPACA6, FRRS1L, KCNG4,
AC016712.1, SULT2A1, MEFV, FCAR, ABHD1, NLRP12, RP11-346I3.2, MPLKIP, TTC16, CTC-281F24.3, NCMAP, ZNF843, SVOP, CYP1A2, STMND1, BCL2L15, TMEM105, SLC26A8, CATIP, RHBG, SWSAP1, AC019109.1, ZNF556, USE1, FAM9B,
ACBD7, DHODH, BNIP3P28, IFT22, PRAM1, HYPK, MRPS17P1, CATSPERG, BCAS4, IZUMO2, HINFP, RP11-124D2.7, NPFFR1, RP11-58E21.1, RP11-153I24.5, AC110926.4, RP11-229P13.2, TPTE2P2, CMB9-22P13.1, ATP1A4, CRYBB2P1, HMGN2P46, WDR31, CYP3A43, ZNF785,
GEMIN6, ADGRD2, ACTG1P9, SPATA33, SLC28A2, ASB18, SAG, C2orf81, KCNK3, RP11-333E13.4, CTRC, KCTD19, CDH17, AP006285.1, AP006285.2, CA5A, RP3-499B10.3, STOML1, VSIG1, DRC8, TAS2R4, DFFB, CLN3, MSANTD1, CTB-167G5.6,
TRIM73, SLC19A4P, USHBP1, CCDC198, RP11-77H9.1, C5AR2, MTCO1P25, GP2, DACT3, NMNAT1, RP11-586D19.1, FAM227A, CLCN2, ZNF793, ZDHHC24, AC073065.3, PPP5D1P, RP11-820K3.3, KLB, LRRD1, ZNF665, MORN3, TLL2, ELOCP33, PSMD9,
AC156455.2, ARL11, POLN, Z97634.3, LINC03042, CFAP97D1, SLC11A1, FBXL18, RP11-644F5.10, MSH5, IARS2P1, CABP4, CACNG8, EFCAB11, SPIB, ATAD3C, SLC27A5, NIBAN3, RAD9B, HCAR1, RP11-310N16.1, KIF6, TMPRSS11BNL, ZNF169, MYCBPAP,
AC009967.3, LGSN, ZNF674, TCF23, GYG2P1, ANKRD62, RP11-307A17.2, CCDC157, PINLYP, RBM22P2, PRR19, HSCB, ZBTB8B, F2RL3, HAP1, IAPP, ABCC6, PRND, MDS2, CCDC24, AGMAT, CCDC163, RSPH10B2, RP1-217P22.2, IYD,
NOS2P3, TMEM145, PDCD6IPP2, CCDC62, RPS6P20, KIR3DX1, ZNF382, PDE4C, HECW1, BNIP3P37, FBXW10, GRM6, KRTAP9-6, HMGB1P39, AP4S1, GSTT4, ZNF554, DNAJC5B, CHRNB4, CIBAR1P2, CLNK, IL12RB1, SH2D6, AGBL4, RP11-809N15.3,
CCDC142, C12orf43, SMIM31, RP11-566K19.12, SLC13A5, OLA1P2, PTGES3L, ZNF774, RP11-270M14.1, ZIM3, SPIRE2, AL049794.1, TERB1, SIGLEC11, P2RX5-TAX1BP3, WNT9B, RP11-169L17.3, MISO1, CH17-472G23.2, WDR97, PDZD7, ZNF500, LILRA2, PDE6B, ZNF90P3,
ZNF396, HMGB1P8, TMEM191C, ANKRD30BP2, TBXA2R, CREG2, WFDC8, KCNA7, RASGRP3, APOC1P1, SNTG1, NWD1, PSMD10P2, MED15P9, ORAI2, CEP76, RP5-1000K24.2, CFAP74, AC005176.2, ZNF20, YWHAQP5, PABIR3, AC063976.7, DAND5, VENTXP4,
HSD17B13, CFAP92, RPLP0P2, RP11-804M7.1, CTB-134H23.3, ANXA13, ENDOV, LRRC37A9P, LRRC57, MOBP, PTCHD1, CDHR4, CHAF1B, CNBD2, PLEKHD1, NUGGC, IFT20, SERF1A, WDR73, CDC20B, RP11-1348G14.1, PSMG3, LRRC37A5P, FRMPD3, XKR5,
RP11-791G16.2, TMEM130, CSTL1, ONECUT3, SRARP, ERN2, MKRN9P, LRRC36, METTL2B, TMEM213, ZIK1P1, C2orf92, OTUD6A, SPRYD4, MTND4P30, GRK4, AC010886.2, QPCTL, CRX, AQP6, CHRNA7, AL354828.2, CASP16P, RP11-390M11.1, KLHL26
